# canonical Wnt signaling pathway involved in positive regulation of epithelial to mesenchymal transition (GO:0044334)

Organism: Homo sapiens
Source: miEAA, GO Annotations indirect mature

microRNAs (123):
hsa-miR-1-5p, hsa-miR-101-3p, hsa-miR-106a-5p, hsa-miR-106b-5p, hsa-miR-1226-3p, hsa-miR-122b-5p, hsa-miR-124-3p, hsa-miR-1298-5p, hsa-miR-1305, hsa-miR-130a-3p, hsa-miR-130b-3p, hsa-miR-142-3p, hsa-miR-148b-3p, hsa-miR-150-3p, hsa-miR-155-3p, hsa-miR-155-5p, hsa-miR-17-5p, hsa-miR-181a-5p, hsa-miR-183-3p, hsa-miR-193a-3p, hsa-miR-193b-3p, hsa-miR-200a-3p, hsa-miR-200a-5p, hsa-miR-200b-3p, hsa-miR-200c-3p,
hsa-miR-204-5p, hsa-miR-20a-5p, hsa-miR-20b-5p, hsa-miR-211-5p, hsa-miR-2113, hsa-miR-214-3p, hsa-miR-217-5p, hsa-miR-221-3p, hsa-miR-26a-1-3p, hsa-miR-301a-3p, hsa-miR-301b-3p, hsa-miR-30a-5p, hsa-miR-3117-3p, hsa-miR-3144-3p, hsa-miR-3162-3p, hsa-miR-3169, hsa-miR-3190-5p, hsa-miR-32-3p, hsa-miR-320a-3p, hsa-miR-324-5p, hsa-miR-331-3p, hsa-miR-34a-3p, hsa-miR-34a-5p, hsa-miR-34b-5p, hsa-miR-34c-3p,
hsa-miR-3606-3p, hsa-miR-3613-3p, hsa-miR-3666, hsa-miR-3685, hsa-miR-3688-5p, hsa-miR-370-3p, hsa-miR-371b-5p, hsa-miR-373-5p, hsa-miR-375-3p, hsa-miR-384, hsa-miR-3919, hsa-miR-3938, hsa-miR-3973, hsa-miR-421, hsa-miR-4255, hsa-miR-429, hsa-miR-4295, hsa-miR-4418, hsa-miR-4435, hsa-miR-4474-3p, hsa-miR-454-3p, hsa-miR-4698, hsa-miR-4717-5p, hsa-miR-4753-5p, hsa-miR-4755-5p,
hsa-miR-4759, hsa-miR-4765, hsa-miR-4793-3p, hsa-miR-485-3p, hsa-miR-5006-3p, hsa-miR-5010-3p, hsa-miR-505-3p, hsa-miR-506-5p, hsa-miR-509-3-5p, hsa-miR-509-5p, hsa-miR-512-5p, hsa-miR-513a-3p, hsa-miR-513c-3p, hsa-miR-5193, hsa-miR-519a-3p, hsa-miR-519b-3p, hsa-miR-519c-3p, hsa-miR-519d-3p, hsa-miR-520g-3p, hsa-miR-520h, hsa-miR-526b-3p, hsa-miR-532-3p, hsa-miR-539-3p, hsa-miR-539-5p, hsa-miR-548l,
hsa-miR-5586-3p, hsa-miR-607, hsa-miR-616-5p, hsa-miR-623, hsa-miR-624-3p, hsa-miR-651-5p, hsa-miR-6768-3p, hsa-miR-6807-3p, hsa-miR-6832-3p, hsa-miR-7108-5p, hsa-miR-7159-5p, hsa-miR-744-5p, hsa-miR-7849-3p, hsa-miR-8062, hsa-miR-8063, hsa-miR-8083, hsa-miR-8485, hsa-miR-875-5p, hsa-miR-885-5p, hsa-miR-891a-3p, hsa-miR-891b, hsa-miR-892b, hsa-miR-93-5p
